Osteogenesis Imperfecta
Homo sapiens, Enrichr library GeDiPNet 2023

Set type: genes associated with a disease
Resource: http://gedipnet.bicnirrh.res.in/

Genes (23):
- CREB3L1 (cAMP responsive element binding protein 3 like 1)
- MESD (mesoderm development LRP chaperone)
- TAPT1 (transmembrane anterior posterior transformation 1)
- CRTAP (cartilage associated protein)
- SP7 (Sp7 transcription factor)
- IFITM5 (interferon induced transmembrane protein 5)
- P3H1 (prolyl 3-hydroxylase 1)
- SERPINH1 (serpin family H member 1)
- SERPINF1 (serpin family F member 1)
- P4HB (prolyl 4-hydroxylase subunit beta)
- TENT5A (terminal nucleotidyltransferase 5A)
- SNX22 (sorting nexin 22)
- PPIB (peptidylprolyl isomerase B)
- COL1A2 (collagen type I alpha 2 chain)
- ANO5 (anoctamin 5)
- BMP1 (bone morphogenetic protein 1)
- FKBP10 (FKBP prolyl isomerase 10)
- TMEM38B (transmembrane protein 38B)
- PLOD2 (procollagen-lysine,2-oxoglutarate 5-dioxygenase 2)
- SPARC (secreted protein acidic and cysteine rich)
- COL1A1 (collagen type I alpha 1 chain)
- MBTPS2 (membrane bound transcription factor peptidase, site 2)
- WNT1 (Wnt family member 1)
